Curated Gene Ontology annotations of one organism (part 1 of 10)
Evidence codes: EXP inferred from experiment; IC inferred by curator; IDA direct assay; IEP expression pattern; IGC genomic context; IGI genetic interaction; IMP mutant phenotype; IPI physical interaction; ISA sequence alignment; ISM sequence model; ISO sequence orthology; ISS sequence or structural similarity; NAS non-traceable author statement; ND no data; RCA reviewed computational analysis; TAS traceable author statement

'de novo' L-methionine biosynthetic process (biological process, GO:0071266)
- metG (Cystathionine beta-lyase): acts upstream of or within, IMP PMID:10467009; acts upstream of or within, IMP PMID:1102536; acts upstream of or within, IMP PMID:14732264

'de novo' pyrimidine nucleobase biosynthetic process (biological process, GO:0006207)
- ANIA_05909 (Dihydroorotate dehydrogenase (quinone), mitochondrial): acts upstream of or within, IMP PMID:1102932
- ANIA_05884 (Orotate phosphoribosyltransferase): acts upstream of or within, ISA PMID:10417650; acts upstream of or within, IMP PMID:1102932
- pyrG (Orotidine 5'-phosphate decarboxylase): acts upstream of or within, IMP PMID:3328733; acts upstream of or within, IMP PMID:1102932
- ANIA_10131 (dihydroorotase): acts upstream of or within, ISA PMID:10417650; acts upstream of or within, IMP PMID:1102932
- pyrABCN (Multifunctional protein pyrABCN): involved in, TAS PMID:10417650

(-)-microperfuranone biosynthetic process (biological process, GO:1901512)
- micA (Microperfuranone synthase): acts upstream of or within, IMP PMID:22627757

(1->3)-alpha-glucan biosynthetic process (biological process, GO:0070596)
- ANIA_03307 (alpha-1,3-glucan synthase): acts upstream of or within, IMP PMID:23365684

(1->3)-beta-D-glucan biosynthetic process (biological process, GO:0006075)
- ANIA_03729 (1,3-beta-glucan synthase): acts upstream of or within, IDA PMID:8755864; acts upstream of or within, ISA PMID:8755864

4-aminobenzoate biosynthetic process (biological process, GO:0008153)
- pabaA (aminodeoxychorismate synthase): acts upstream of or within, IMP PMID:14732264; acts upstream of or within, IMP PMID:13040135

D-glucose transmembrane transport (biological process, GO:1904659)
- ANIA_05860 (Major facilitator superfamily (MFS) profile domain-containing protein): acts upstream of or within, IMP PMID:16418173
- ANIA_06669 (Major facilitator superfamily (MFS) profile domain-containing protein): acts upstream of or within, IDA PMID:24751997; acts upstream of or within, IMP PMID:24751997

DNA damage checkpoint signaling (biological process, GO:0000077)
- ANIA_06975 (Serine/threonine-protein kinase MEC1): acts upstream of or within, IGI with AspGD:ASPL0000031843 PMID:10747054
- ANIA_06044 (cyclin-dependent kinase): acts upstream of or within, IGI with AspGD:ASPL0000066809 PMID:15342504

DNA damage response (biological process, GO:0006974)
- end3 (Actin cytoskeleton-regulatory complex protein end3): acts upstream of or within, IMP PMID:10102359
- ANIA_06975: acts upstream of or within, IMP PMID:10747054; acts upstream of or within, IMP PMID:10564263; acts upstream of or within, IMP PMID:23505451
- ANIA_04279 (Cell-cycle checkpoint serine-threonine kinase (Eurofung)): acts upstream of or within, IEP PMID:18245360; acts upstream of or within, IMP PMID:23505451
- ANIA_05165 (DNA repair protein Rad26): acts upstream of or within, IMP PMID:10564263
- ANIA_10635 (Uncharacterized protein): acts upstream of or within, IMP PMID:15654119
- ANIA_00596 (DNA damage-binding protein 1): acts upstream of or within, IEP PMID:18060432; acts upstream of or within, IMP PMID:18060432
- ANIA_05494 (Protein kinase domain-containing protein): acts upstream of or within, IEP PMID:18245360; acts upstream of or within, IMP PMID:23505451
- ANIA_07563 (Protein kinase (Eurofung)): acts upstream of or within, IMP PMID:23505451

DNA repair (biological process, GO:0006281)
- ANIA_07296 (Uncharacterized protein): acts upstream of or within, IMP PMID:8375649
- ANIA_06975: acts upstream of or within, IMP PMID:8543032; acts upstream of or within, IMP PMID:3523224
- uvsH (Postreplication repair E3 ubiquitin-protein ligase rad18): acts upstream of or within, IMP PMID:8543032; acts upstream of or within, IMP PMID:3523224
- ANIA_01237 (DNA repair protein RAD51 homolog): acts upstream of or within, IMP PMID:3523224
- ANIA_05165: acts upstream of or within, IMP PMID:3523224
- ANIA_10635: acts upstream of or within, IMP PMID:15654119

DNA replication (biological process, GO:0006260)
- ANIA_01779 (DBF4-type domain-containing protein): acts upstream of or within, IMP PMID:10194410

DNA topological change (biological process, GO:0006265)
- ANIA_05406 (DNA topoisomerase 2): acts upstream of or within, ISS PMID:10452949
- ANIA_00253 (DNA topoisomerase I): acts upstream of or within, IDA PMID:9174366

DNA-templated transcription (biological process, GO:0006351)
- ANIA_04034 (Transcription factor CBF/NF-Y/archaeal histone domain-containing protein): acts upstream of or within, IMP PMID:9858535
- ANIA_01848 (Zn(2)-C6 fungal-type domain-containing protein): acts upstream of or within, IMP PMID:16780567
- ANIA_06492 (Core Histone H2A/H2B/H3 domain-containing protein): acts upstream of or within, IMP PMID:9858535

ER to Golgi ceramide transport (biological process, GO:0035621)
- svf1 (Ceramide-binding protein svf1): involved in, ISS

ER-dependent peroxisome organization (biological process, GO:0032581)
- ANIA_04899 (Microbody (Peroxisome) biogenesis protein peroxin 19 (Eurofung)): acts upstream of or within, ISO PMID:16978390

F-9775A biosynthetic process (biological process, GO:1900611)
- orsB (Decarboxylase orsB): acts upstream of or within, IMP PMID:20174687
- orsA (Orsellinic acid synthase): acts upstream of or within, IMP PMID:20174687; acts upstream of or within, IMP PMID:19448638

F-9775B biosynthetic process (biological process, GO:1900614)
- orsB: acts upstream of or within, IMP PMID:20174687
- orsA: acts upstream of or within, IMP PMID:20174687; acts upstream of or within, IMP PMID:19448638

G protein-coupled receptor signaling pathway (biological process, GO:0007186)
- rgsA (RGS domain-containing protein): acts upstream of or within, IGI with AspGD:ASPL0000062480 PMID:15228532
- fadA (Guanine nucleotide-binding protein subunit alpha): acts upstream of or within, IGI with AspGD:ASPL0000002124 PMID:8895563; acts upstream of or within, IMP PMID:8895563

G1/S transition of mitotic cell cycle (biological process, GO:0000082)
- cnaA (Serine/threonine-protein phosphatase 2B catalytic subunit): acts upstream of or within, IMP PMID:8070419

G2/M transition of mitotic cell cycle (biological process, GO:0000086)
- nimT (M-phase inducer phosphatase): acts upstream of or within, IMP PMID:6376468
- cmkA (Calcium/calmodulin-dependent protein kinase cmkA): acts upstream of or within, IMP PMID:8898358
- nimA (G2-specific protein kinase nimA): acts upstream of or within, IMP PMID:6339527; acts upstream of or within, IMP PMID:3294854
- plkA (Protein kinase domain-containing protein): acts upstream of or within, IMP PMID:15659171
- ANIA_00808 (WD repeat protein (AFU_orthologue AFUA_1G14670)): acts upstream of or within, IGI with AspGD:ASPL0000012068 PMID:24835271

GABA shunt (biological process, GO:0006540)
- gatA (4-aminobutyrate aminotransferase): involved in, IMP PMID:2505051

GMP biosynthetic process (biological process, GO:0006177)
- gua1 (GMP synthase [glutamine-hydrolyzing]): involved in, ISS

GPI anchor biosynthetic process (biological process, GO:0006506)
- ANIA_08070 (PIG-P domain-containing protein): acts upstream of or within, IDA PMID:19421754

Golgi organization (biological process, GO:0007030)
- ANIA_04281 (GTP-binding protein ypt1): acts upstream of or within, IMP PMID:23714354
- ANIA_09526 (t-SNARE coiled-coil homology domain-containing protein): acts upstream of or within, IMP PMID:23714354

Group I intron splicing (biological process, GO:0000372)
- ANID_20006 (Homing endonuclease LAGLIDADG domain-containing protein): acts upstream of or within, IDA PMID:11991637; acts upstream of or within, IDA PMID:12654010; acts upstream of or within, IDA PMID:9388295

L-arginine biosynthetic process (biological process, GO:0006526)
- ANIA_02914 (argininosuccinate lyase): acts upstream of or within, IMP PMID:14732264

L-arginine catabolic process (biological process, GO:0006527)
- ANIA_09090 (RRM domain-containing protein): acts upstream of or within, IMP PMID:17719249

L-aspartate transmembrane transport (biological process, GO:0070778)
- ANIA_06118 (Amino acid permease/ SLC12A domain-containing protein): acts upstream of or within, IDA PMID:19168757; acts upstream of or within, IDA PMID:4590000; acts upstream of or within, IMP PMID:19168757

L-cysteine biosynthetic process (biological process, GO:0019344)
- ANIA_01446 (cystathionine gamma-lyase): acts upstream of or within, IMP PMID:19685245

L-glutamate transmembrane transport (biological process, GO:0015813)
- ANIA_06118: acts upstream of or within, IDA PMID:4590000; acts upstream of or within, IMP PMID:19168757

L-glutamine biosynthetic process (biological process, GO:1901704)
- fluG (Protein fluG): NOT acts upstream of or within, IMP PMID:7926755

L-histidine biosynthetic process (biological process, GO:0000105)
- ANIA_06536 (Imidazoleglycerol-phosphate dehydratase): acts upstream of or within, IGI with SGD:S000005728 PMID:11270573; acts upstream of or within, IMP PMID:14732264; acts upstream of or within, IMP PMID:11270573

L-isoleucine catabolic process (biological process, GO:0006550)
- ANIA_05916 (Probable enoyl-CoA hydratase, mitochondrial): acts upstream of or within, IMP PMID:15554960

L-leucine biosynthetic process (biological process, GO:0009098)
- ANIA_05886 (3-isopropylmalate dehydratase): acts upstream of or within, IMP PMID:14732264

L-leucine catabolic process (biological process, GO:0006552)
- ANIA_04690 (Uncharacterized protein): acts upstream of or within, IMP PMID:14612443
- ANIA_04687 (methylcrotonoyl-CoA carboxylase): acts upstream of or within, IMP PMID:14612443
- ANIA_05273 (hydroxymethylglutaryl-CoA lyase): acts upstream of or within, IMP PMID:15181004

L-lysine biosynthetic process (biological process, GO:0009085)
- ANIA_05206 (homoisocitrate dehydrogenase): acts upstream of or within, IMP PMID:14732264
- lysA (Saccharopine dehydrogenase [NAD(+), L-lysine-forming]): acts upstream of or within, ISS PMID:12589472

L-methionine biosynthetic process (biological process, GO:0071265)
- ANIA_01446: acts upstream of or within, IMP PMID:19685245
- AN2882 (Homoserine dehydrogenase): involved in, ISS
- ANIA_08215 (Uncharacterized protein): acts upstream of or within, IMP PMID:17257865
- ANIA_04443 (5-methyltetrahydropteroyltriglutamate--homocysteine S-methyltransferase): acts upstream of or within, IMP PMID:393259; acts upstream of or within, IMP PMID:4571410
- ANIA_05883 (Uncharacterized protein): acts upstream of or within, IMP PMID:17257865

L-methionine metabolic process (biological process, GO:0006555)
- metE (Homoserine O-acetyltransferase): acts upstream of or within, IEP PMID:11406274
- ANIA_01222 (S-adenosylmethionine synthase): acts upstream of or within, IMP PMID:4593999

L-ornithine biosynthetic process (biological process, GO:0006592)
- ornA (Arginine biosynthesis bifunctional protein ArgJ, mitochondrial): acts upstream of or within, IMP PMID:14732264

L-phenylalanine biosynthetic process (biological process, GO:0009094)
- aroC (Chorismate mutase): involved in, ISO PMID:10428795
- ANIA_11135 (prephenate dehydratase): acts upstream of or within, IMP PMID:16020782; acts upstream of or within, IMP PMID:14732264

L-phenylalanine catabolic process (biological process, GO:0006559)
- hmgA (Homogentisate 1,2-dioxygenase): acts upstream of or within, IMP PMID:7673153
- maiA (Maleylacetoacetate isomerase): acts upstream of or within, IDA PMID:9417084; acts upstream of or within, IMP PMID:9417084
- fahA (Fumarylacetoacetase): acts upstream of or within, IDA PMID:9417084; acts upstream of or within, IMP PMID:9417084; acts upstream of or within, IMP PMID:7568087

L-threonine biosynthetic process (biological process, GO:0009088)
- AN2882: involved in, ISS

L-threonine catabolic process (biological process, GO:0006567)
- alcR (Regulatory protein alcR): acts upstream of or within, IEP PMID:11988072; acts upstream of or within, IMP PMID:6132393
- alcA (Alcohol dehydrogenase 1): acts upstream of or within, IEP PMID:11988072; acts upstream of or within, IMP PMID:6132393
- aldA (Aldehyde dehydrogenase): acts upstream of or within, IEP PMID:11988072; acts upstream of or within, IMP PMID:11102439

L-tryptophan biosynthetic process (biological process, GO:0000162)
- ANIA_06231 (Tryptophan synthase): acts upstream of or within, IGI with SGD:S000002994 PMID:10905354; acts upstream of or within, IMP PMID:10905354

L-tyrosine biosynthetic process (biological process, GO:0006571)
- aroC: involved in, ISO PMID:10428795

L-valine catabolic process (biological process, GO:0006574)
- ANIA_05916: acts upstream of or within, IMP PMID:15554960

Mo-molybdopterin cofactor biosynthetic process (biological process, GO:0006777)
- ANIA_03778 (MoaB/Mog domain-containing protein): acts upstream of or within, IMP PMID:12072459
- cnxH (Molybdopterin synthase catalytic subunit): involved in, ISS
- cnxG (Molybdopterin synthase sulfur carrier subunit): involved in, ISS

N-acetylglucosamine catabolic process (biological process, GO:0006046)
- ANIA_01502 (Beta-hexosaminidase): acts upstream of or within, IMP PMID:12450128

P-body assembly (biological process, GO:0033962)
- ANIA_06893 (Enhancer of mRNA-decapping protein 3): acts upstream of or within, IMP PMID:20233300
- ANIA_07628 (poly(A)-specific ribonuclease): involved in, IMP PMID:20233300

RNA folding (biological process, GO:0034337)
- ANID_20006: acts upstream of or within, IDA PMID:11991637; acts upstream of or within, IDA PMID:17164477

RNA stabilization (biological process, GO:0043489)
- ANIA_06695 (MIF4G domain-containing protein): acts upstream of or within, IMP PMID:16963627

TOR signaling (biological process, GO:0031929)
- ANIA_05814 (Uncharacterized protein): acts upstream of or within, IMP PMID:16151253
- fprA (FK506-binding protein 1A): acts upstream of or within, IMP PMID:16151253
- ANIA_05982 (non-specific serine/threonine protein kinase): acts upstream of or within, IMP PMID:16151253

acetaldehyde catabolic process (biological process, GO:0046187)
- alcR: acts upstream of or within, IEP PMID:11988072
- alcA: acts upstream of or within, IEP PMID:11988072
- aldA: acts upstream of or within, IEP PMID:11102439; acts upstream of or within, IEP PMID:11988072; acts upstream of or within, IMP PMID:11102439

acetate biosynthetic process (biological process, GO:0019413)
- alcS (Protein alcS): acts upstream of or within, IEP PMID:16531087
- aldA: acts upstream of or within, IMP PMID:11102439

acetate catabolic process (biological process, GO:0045733)
- ANIA_00689 (Zn(2)-C6 fungal-type domain-containing protein): acts upstream of or within, IEP PMID:2685573; acts upstream of or within, IMP PMID:9829933; acts upstream of or within, IMP PMID:9367656
- ANIA_06279 (Carnitine O-acetyltransferase, mitochondrial): acts upstream of or within, IMP PMID:9829933
- acuE (Malate synthase, glyoxysomal): acts upstream of or within, IMP PMID:9829933; acts upstream of or within, IMP PMID:2571070; acts upstream of or within, IMP PMID:3622
- ANIA_05356 (Uncharacterized protein): acts upstream of or within, IMP PMID:10369894; acts upstream of or within, IMP PMID:12892634; acts upstream of or within, IMP PMID:3622
- ANIA_01059 (Choline/carnitine acyltransferase domain-containing protein): involved in, IMP PMID:9829933
- facA (Acetyl-coenzyme A synthetase): acts upstream of or within, IMP PMID:9829933; acts upstream of or within, IMP PMID:2571070
- acuD (Isocitrate lyase): acts upstream of or within, IMP PMID:3010050; acts upstream of or within, IMP PMID:9829933
- ANIA_07287 (Mitochondrial succinate-fumarate antiporter (Eurofung)): acts upstream of or within, IMP PMID:3622; acts upstream of or within, IMP PMID:24835019

acetate metabolic process (biological process, GO:0006083)
- aciA (Formate dehydrogenase): acts upstream of or within, IEP PMID:1465107
- acuF (Phosphoenolpyruvate carboxykinase (ATP)): acts upstream of or within, IEP PMID:11741859

actin cortical patch localization (biological process, GO:0051666)
- myoA (Myosin-1): acts upstream of or within, IDA PMID:10658211; acts upstream of or within, IMP PMID:10658211

actin filament organization (biological process, GO:0007015)
- ANIA_05803 (Fimbrin): acts upstream of or within, IMP PMID:18331474

actomyosin contractile ring assembly (biological process, GO:0000915)
- ANIA_00113 (DH domain-containing protein): acts upstream of or within, IMP PMID:20176976
- sepH (Cytokinesis protein sepH): acts upstream of or within, IMP PMID:11679062
- rhoC (GTP-binding protein rhoC): acts upstream of or within, IMP PMID:20176976

adenine catabolic process (biological process, GO:0006146)
- aah1 (Adenine deaminase): involved in, IDA PMID:14643670

adenylate cyclase-activating G protein-coupled receptor signaling pathway (biological process, GO:0007189)
- ganB (Guanine nucleotide-binding protein alpha-3 subunit): acts upstream of or within, IGI with AspGD:ASPL0000010405 PMID:15944355; acts upstream of or within, IMP PMID:15944355
- cyaA (Adenylate cyclase): acts upstream of or within, IMP PMID:12046590

alcohol metabolic process (biological process, GO:0006066)
- alcB (Alcohol dehydrogenase 2): acts upstream of or within, IDA PMID:8821658

amino acid biosynthetic process (biological process, GO:0008652)
- cysB (Cysteine synthase 1): acts upstream of or within, IMP PMID:17482430

amino acid transport (biological process, GO:0006865)
- ANIA_01845 (Secretory component protein shr3, putative (AFU_orthologue AFUA_4G09660)): acts upstream of or within, IDA PMID:16531082

ammonia assimilation cycle (biological process, GO:0019676)
- ANIA_07451 (NAD-specific glutamate dehydrogenase): involved in, IMP PMID:173707

anaerobic respiration (biological process, GO:0009061)
- niiA (Nitrite reductase [NAD(P)H]): involved in, IMP PMID:14722082
- niaD (Nitrate reductase [NADPH]): involved in, IMP PMID:14722082

anisotropic cell growth (biological process, GO:0051211)
- cbf5 (H/ACA ribonucleoprotein complex subunit CBF5): acts upstream of or within, IMP PMID:14573468
- ANIA_05020 (ADP ribosylation factor (Eurofung)): acts upstream of or within, IMP PMID:18539885
- ANIA_06037 (Glucose-6-phosphate isomerase): acts upstream of or within, IMP PMID:16798030
- ANIA_05803: acts upstream of or within, IMP PMID:18331474
- ANIA_02871 (RNA polymerase II degradation factor 1): acts upstream of or within, IMP PMID:18931041
- swoH (Nucleoside diphosphate kinase): acts upstream of or within, IMP PMID:14665452
- bimG (Serine/threonine-protein phosphatase PP1): acts upstream of or within, IMP PMID:2544297

apical protein localization (biological process, GO:0045176)
- teaR (TeaA receptor TeaR (Eurofung)): acts upstream of or within, IMP PMID:18003978
- kipA (Kinesin-like protein): acts upstream of or within, IMP PMID:18003978
- teaA (Uncharacterized protein): acts upstream of or within, IMP PMID:18003978

arabinose catabolic process (biological process, GO:0019568)
- AN0388 (Arabinolytic transcriptional activator araR): acts upstream of or within, IMP PMID:26580075

arabinose metabolic process (biological process, GO:0019566)
- abfC (Alpha-L-arabinofuranosidase C): involved in, IDA PMID:16844780
- axhA-2 (Alpha-L-arabinofuranosidase axhA-2): involved in, IDA PMID:16844780
- abfB (Alpha-L-arabinofuranosidase B): involved in, IDA PMID:16844780
- abfA (Probable alpha-L-arabinofuranosidase A): involved in, ISS

aromatic amino acid biosynthetic process (biological process, GO:0009073)
- ANIA_01899 (4-hydroxyphenylpyruvate dioxygenase): acts upstream of or within, IMP PMID:16896227
- aroC: acts upstream of or within, IMP PMID:12589442

arugosin biosynthetic process (biological process, GO:1900587)
- mdpG (Atrochrysone carboxylic acid synthase): acts upstream of or within, IMP PMID:21658102

ascospore formation (biological process, GO:0030437)
- grrA (SCF E3 ubiquitin ligase complex F-box protein grrA): acts upstream of or within, IMP PMID:16824096
- ANIA_00640 (Fatty acid hydroxylase domain-containing protein): acts upstream of or within, IMP PMID:17409079
- tubB (Tubulin alpha-2 chain): acts upstream of or within, IMP PMID:8336695; acts upstream of or within, IMP PMID:1936991
- ANIA_01848: acts upstream of or within, IMP PMID:16780567
- MAT2 (HMG box domain-containing protein): acts upstream of or within, IGI with AspGD:ASPL0000034409 PMID:17669651; acts upstream of or within, IMP PMID:17669651
- ANIA_01267 (HMG box domain-containing protein): acts upstream of or within, IMP PMID:25156107
- tcsA (Two-component system protein A): involved in, IMP PMID:10905426
- laeA (Protein-methionine methyltransferase laeA): acts upstream of or within, IMP PMID:20935144; acts upstream of or within, IMP PMID:21152013
- ANIA_04562 (BZIP domain-containing protein): acts upstream of or within, IMP PMID:23154967
- MAT1 (Alpha box domain-containing protein): acts upstream of or within, IGI with AspGD:ASPL0000076781 PMID:17669651; acts upstream of or within, IMP PMID:17669651
- mpkB (Mitogen-activated protein kinase): acts upstream of or within, IMP PMID:21717328

asexual spore wall assembly (biological process, GO:0042243)
- rodA (Class I hydrophobin rodA): acts upstream of or within, IMP PMID:2065971
- dewA (Class I hydrophobin dewA): acts upstream of or within, IMP PMID:7651135
- wetA (Developmental regulatory protein wetA): acts upstream of or within, IMP PMID:2180753

asexual sporulation (biological process, GO:0030436)
- ANIA_00453 (Cyclin N-terminal domain-containing protein): acts upstream of or within, IMP PMID:11359914
- napA (AP-1-like transcription factor napA): acts upstream of or within, IMP PMID:23154967
- flbA (Developmental regulator flbA): acts upstream of or within, IMP PMID:9305634

asexual sporulation resulting in formation of a cellular spore (biological process, GO:0043936)
- ANIA_01037 (Uncharacterized protein): acts upstream of or within, IMP PMID:11352908
- bud32 (EKC/KEOPS complex subunit bud32): acts upstream of or within, IMP PMID:23104571
- ANIA_04706 (Myosin II homolog (Eurofung)): acts upstream of or within, IMP PMID:22359575
- ANIA_06731 (Acyl-CoA desaturase): acts upstream of or within, IMP PMID:15050539
- ANIA_05028 (Uncharacterized protein): acts upstream of or within, IMP PMID:15590815
- ANIA_01267: acts upstream of or within, IMP PMID:25156107
- ANIA_05046 (Invertebrate defensins family profile domain-containing protein): acts upstream of or within, IMP PMID:22113351
- ANIA_05660 (WSC domain-containing protein): acts upstream of or within, IMP PMID:21926329
- ANIA_08021 (V-type proton ATPase catalytic subunit A): acts upstream of or within, IMP PMID:14993324
- ANIA_04570 (Plus3 domain-containing protein): acts upstream of or within, IMP PMID:22783880
- ppoA (Psi-producing oxygenase A): acts upstream of or within, IMP PMID:14699095
- pkaA (cAMP-dependent protein kinase): acts upstream of or within, IMP PMID:11156981
- ANIA_10456 (Ubiquitin-like protease family profile domain-containing protein): acts upstream of or within, IMP PMID:23408908
- plkA: acts upstream of or within, IMP PMID:22140227
- ANIA_08853 (eRF1/Pelota-like N-terminal domain-containing protein): acts upstream of or within, IMP PMID:16125337
- chsD (Chitin synthase C): acts upstream of or within, IGI with AspGD:ASPL0000065260 PMID:10620691
- ANIA_02919 (C2H2-type domain-containing protein): acts upstream of or within, IMP PMID:23840895
- ANIA_00082 (Phosducin domain-containing protein): acts upstream of or within, IMP PMID:16467480
- ANIA_03113 (Sugar phosphate transporter domain-containing protein): acts upstream of or within, IMP PMID:21693196

aspartate transmembrane transport (biological process, GO:0015810)
- ANIA_02875 (Fructose-bisphosphate aldolase): acts upstream of or within, IMP PMID:20026236

asperfuranone biosynthetic process (biological process, GO:1900554)
- afoF (FAD-linked oxidoreductase afoF): acts upstream of or within, IMP PMID:19199437
- afoC (Probable esterase afoC): acts upstream of or within, IMP PMID:19199437
- afoG (Asperfuranone polyketide synthase afoG): acts upstream of or within, IMP PMID:19199437
- afoD (FAD-dependent monooxygenase afoD): acts upstream of or within, IMP PMID:19199437

asperthecin biosynthetic process (biological process, GO:0036184)
- aptC (FAD-dependent monooxygenase aptC): acts upstream of or within, IMP PMID:18978088
- napA: acts upstream of or within, IMP PMID:23154967
- aptB (Bifunctional metallo-beta-lactamase-type thioesterase aptB): acts upstream of or within, IMP PMID:18978088
- aflR (Sterigmatocystin biosynthesis regulatory protein): acts upstream of or within, IGI with AspGD:ASPL0000075795 PMID:22283524
- aptA (Non-reducing polyketide synthase aptA): acts upstream of or within, IMP PMID:18978088
- ANIA_04562: acts upstream of or within, IMP PMID:23154967; acts upstream of or within, IMP PMID:22283524

asperthecin metabolic process (biological process, GO:0036182)
- sumO (Ubiquitin-like domain-containing protein): acts upstream of or within, IMP PMID:18978088

austinol biosynthetic process (biological process, GO:1900560)
- ausC (FAD-binding monooxygenase ausC): acts upstream of or within, IMP PMID:22329759
- ausN (Polyprenyl transferase ausN): acts upstream of or within, IMP PMID:22329759
- ausG (Cytochrome P450 monooxygenase ausG): acts upstream of or within, IMP PMID:22329759
- ausJ (Austinoid biosynthesis clusters protein J): acts upstream of or within, IMP PMID:22329759
- ausH (Austinoid biosynthesis clusters protein H): acts upstream of or within, IMP PMID:22329759
- ausM (FAD-dependent monooxygenase ausM): acts upstream of or within, IMP PMID:22329759
- ausK (Aldo-keto reductase ausK): acts upstream of or within, IMP PMID:22329759
- ausE (Multifunctional dioxygenase ausE): acts upstream of or within, IMP PMID:22329759
- sumO: acts upstream of or within, IMP PMID:18978088
- ausD (Methyltransferase ausD): acts upstream of or within, IMP PMID:22329759
- ausI (Cytochrome P450 monooxygenase ausI): acts upstream of or within, IMP PMID:22329759

autolysis (biological process, GO:0001896)
- fluG: acts upstream of or within, IMP PMID:19486415
- brlA (C2H2 type master regulator of conidiophore development brlA): acts upstream of or within, IMP PMID:19486415

benzoate catabolic process (biological process, GO:0043639)
- ANIA_10950 (Benzoate 4-monooxygenase bphA): acts upstream of or within, IMP PMID:11848676

biological process involved in interaction with host (biological process, GO:0051701)
- laeA: acts upstream of or within, IMP PMID:17686752

biotin biosynthetic process (biological process, GO:0009102)
- bioF (8-amino-7-oxononanoate synthase): acts upstream of or within, IMP PMID:20713166; acts upstream of or within, IMP PMID:21998305
- bioDA (Bifunctional dethiobiotin synthetase/adenosylmethionine-8-amino-7-oxononanoate aminotransferase): acts upstream of or within, IMP PMID:14732264; acts upstream of or within, IMP PMID:20713166; acts upstream of or within, IMP PMID:14796646
- bioB (Biotin synthase, mitochondrial): acts upstream of or within, IMP PMID:20713166

branched-chain amino acid biosynthetic process (biological process, GO:0009082)
- ANIA_05957 (Branched-chain-amino-acid aminotransferase): acts upstream of or within, ISA PMID:20081005
- ANIA_00385 (Branched-chain amino-acid transaminase, putative (Eurofung)): acts upstream of or within, ISA PMID:20081005
- ANIA_05138 (Hypothetical dihydroxyacid dehydratase (Eurofung)): acts upstream of or within, ISA PMID:20081005
- ANIA_02526 (Ketol-acid reductoisomerase, mitochondrial): acts upstream of or within, ISA PMID:20081005
- ANIA_04430 (ACT domain-containing protein): acts upstream of or within, ISA PMID:20081005; acts upstream of or within, IMP PMID:20081005
- ANIA_07358 (Hypothetical dihydroxy-acid dehydratase (Eurofung)): acts upstream of or within, ISA PMID:20081005
- ANIA_04956 (Acetolactate synthase): acts upstream of or within, ISA PMID:20081005; acts upstream of or within, IMP PMID:20081005
- ANIA_06346 (dihydroxy-acid dehydratase): acts upstream of or within, ISA PMID:20081005

cAMP/PKA signal transduction (biological process, GO:0141156)
- pkaA: involved in, IMP PMID:12046590

carbohydrate catabolic process (biological process, GO:0016052)
- ANIA_07349 (glucan endo-1,3-alpha-glucosidase): acts upstream of or within, IDA PMID:16844780; acts upstream of or within, IMP PMID:11728159
- cut3 (Cutinase 3): acts upstream of or within, IDA PMID:16844780; involved in, IDA PMID:16844780
- cut2 (Cutinase 2): acts upstream of or within, IDA PMID:16844780; involved in, IDA PMID:16844780
- ANIA_06470 (Lysozyme): acts upstream of or within, IDA PMID:16844780; involved in, IDA PMID:16844780
- ANIA_00941 (Probable alpha/beta-glucosidase agdC): involved in, IDA PMID:16844780

carbohydrate metabolic process (biological process, GO:0005975)
- tpsA (Alpha,alpha-trehalose-phosphate synthase [UDP-forming]): acts upstream of or within, IMP PMID:11429462

carbohydrate transmembrane transport (biological process, GO:0034219)
- ANIA_05860: acts upstream of or within, IDA PMID:16418173

carbohydrate transport (biological process, GO:0008643)
- ANIA_03113: acts upstream of or within, ISO PMID:21693196; acts upstream of or within, IMP PMID:21693196

Organism: Aspergillus nidulans FGSC A4
